SCX (scleraxis bHLH transcription factor)
Homo sapiens, ChEA3 tissue library, fibroblast

Content: genes co-expressed with the factor in samples of this tissue

Co-expressed genes (300):
FAM89B, IGLV1-41, RFPL4AP5, MZT2B, SSBP4, ATP5MC1P8, TMEM240, PPP1R14B, AC007272.3, CTXN1, ATP4B, KLF16, TGFB1, DVL1, DOHH, CBARP, CA7, PRR7, ZNF653, TMUB1, STUB1, CRACR2B, UBALD1, EVA1B, TP53I13,
RNF208, SCAF1, INF2, PNPLA2, LTBP3, UQCRHP1, MAP7D1, TRIR, ZNF865, SLC66A2, LL22NC03-84E4.11, NAMPTP2, CEP170B, MRPL23, SLC25A22, CPTP, CYBA, TSR3, CCDC85B, KCTD17, IQCB2P, USF2, GNB2, DAPK3, MICALL2,
LMF2, ERF, HSF1, TSC22D4, TMEM259, FGFRL1, CCDC124, AC012314.1, AC012314.2, AC012314.3, AC012314.4, AC012314.5, AC012314.6, HOMER3, LRFN4, SLC4A2, TMEM121, PTMS, SDF4, CDC34, DNAJC4, MDK, AC025263.3, SGTA, RP11-1J4.1,
PPDPF, RFNG, MRPL12, DGKZ, ABCD1, CH17-248H7.2, POU4F3, NPDC1, CCL1, CCER2, BCAR1, UBTD1, LRRC45, SLC2A4RG, GFI1, DPRXP7, SORBS3, GTPBP6, AURKAIP1, MGAT4B, RP11-335M9.1, PPP1R12C, ADAM11, SNAPC2, ATOH1,
UBXN6, SCYL1, TELO2, TLE5, CTDNEP1, RP11-864J10.2, ARL6IP4, B3GALT6, ZFPM1, GPR137, INAFM1, CSNK1G2, RRAD, FURIN, ZNF787, FAM174C, KLHL17, TMEM250, HSPB1, CLTB, TPM2, P3H3, GRK2, ZNF598, ZDHHC8,
AKT1S1, CT62, CDIPT, PWWP2B, CORO1B, ABHD17A, RP11-370I10.4, TRABD, CLEC11A, PLXNB2, DRAP1, LZTS2, FBRSL1, ISOC2, SCARF2, ZBTB22, SCRIB, CDC42EP5, RBM42, RAB11B, ATP6V0C, EMILIN1, TRIM8, CIC, SH3GLB2,
FSCN1, RRAS, RPL28, ZNF358, AKT1, GIPC1, TADA3, AC073464.6, ARHGDIA, ATAD3A, PPP1R9B, URM1, SART1, NHERF2, RNF126, ACADVL, SF3A2, NPAS1, CHPF, GAS2L1, PTOV1, GRINA, VASN, LOXL1, GLI4,
NELFB, COPRS, TSPAN17, C8orf82, MKNK2, GJD3, RIPOR1, MRPL41, BRI3, GPC1, MAP2K2, ZYX, MYL9, FEV, TBC1D10B, ACAP3, EHBP1L1, BOK, RHOD, MFSD12, MMP17, TAF6L, CRYBA4, METRNL, ZNF205,
CD151, CUEDC1, PRKACA, RPS15AP36, EML3, ARSI, CDC42EP1, FBXW5, PLOD3, ZMIZ2, FASTK, PIP5K1C, TRIP6, SLC16A3, CDH24, TNK2, PPP6R1, VPS37C, WNT9A, CD81, WIZ, GAMT, KLF2, TSPAN4, HGS,
ZBTB7B, FBRS, LEMD2, RABL6, FZR1, REXO1, LRP3, NR2F6, EHD1, ULK1, ANAPC2, SHC1, MYPOP, EXOC3L1, SLC75A1, MBD3, GSK3A, RING1, RALGDS, TMED9, PGLS, FPGS, PTPA, GIT1, PIEZO1,
C1orf122, MAPKAPK2, RNPEPL1, ZNF777, TEKTIP1, ENDOG, MGAT1, RXRA, ABHD16B, STX5, CCDC106, ZNF628, IER5L, SHARPIN, PGAP6, ZMYND19, RP11-863N1.4, NCOR2, RP11-989E6.11, BAX, VPS9D1, GNA11, IRX2-DT, TMEM184B, ARFGAP1,
PHETA1, ATP5F1D, MLLT1, LY6E, RARA, TESK1, SKI, MXRA8, FBXL6, DOK1, TPRN, PKN1, ADAM15, CDC37, PTGES2, NAPA, SH2B2, RFLNA, CTDSP1, PANX2, DDRGK1, MCRIP1, CLCN7, RPS19BP1, ESRRA
